Organism: Mus musculus
Source: Enrichr library MGI Mammalian Phenotype 2017
Set type: genes associated with a phenotype

Genes (27):
Cd59a, Spta1, Slc4a1, Tpi1, Prkaa1, Hba-a1, Uros, Slc20a1, Cd47, Hk1, Add1, Prkag1, Sptb, HLA-DQB1, Hbb-b1, Abcg5, Lcat, Prkab1, Pklr, Foxo3, Epb41, Nmnat3, Prdx2, Ldha, Ank1,
Prdx1, Nfe2l2

Gene set: MP:0001585 hemolytic anemia
